# AC002310.12

Organism: Homo sapiens
Source: miEAA, NPInter mature

microRNAs (10):
- hsa-miR-1271-3p
- hsa-miR-106a-3p
- hsa-miR-6884-5p
- hsa-miR-103a-2-5p
- hsa-miR-499a-3p
- hsa-miR-212-5p
- hsa-miR-485-3p
- hsa-miR-182-3p
- hsa-miR-96-5p
- hsa-miR-31-5p
